RFX7 (regulatory factor X7)
Homo sapiens, GTRD 20.06

Method: at least one ChIP-seq meta-cluster of the factor in the promoter, -1000 to +100 bp from the transcription start site

Bound genes (553):
COPS4, SIRT4, AC103952.1, AGTRAP, AC009097.4, MTBP, RBM12B, LOC101928053, LARS2, SON, RSRC2, AC020765.2, ZNF335, ZNF687, STX3, GINS4, AC242426.2, ELOC, SLTM, ZBED5-AS1, RBM12B-DT, ZNF444, GTF3C2, PUS7L, SUCLG1,
BCAT1, ENSG00000230185, LOC124902108, PPIB, ZNF436-AS1, PIK3C3, ENSG00000267740, NFKB2, WDR6, PRKG1-AS1, TBC1D8B, CEP44, NR6A1, HAUS8, CNOT9, MYO1B, CCDC12, SP7, EIF4G2, NEDD8, CDCA2, ENSG00000267314, C22orf23, GOLGA3, GGH,
TMEM248, NPM3, GSPT1, METTL25, SLBP, SERF2, ANXA2R, PRPF31, LAMTOR4, STPG2, KIF3B, TMEM230, ZNF614, ENSG00000139323, AC079834.2, SRRM2-AS1, SGF29, ENSG00000268061, PCIF1, ABCF2, MAP3K7, PRMT3, DLAT, ARMC8, LARP4,
TUBD1, ENSG00000255339, NAB2, ESRP1, AGBL3, RFX2, LOC105372480, MCEE, PWP1, KLRG1, PRKAB2, DAZAP2, HEXIM1, STX5-DT, FERRY3, MYG1, ZFAS1, ITFG2-AS1, CORO7, AC242426.3, ENSG00000259467, RN7SL181P, WDR77, SNRPA1, SFSWAP,
TXNRD1, KBTBD2, AMN1-AS1, HDAC2, AC068473.5, TSEN54, WARS2-AS1, PFKM, MRPL13, AC114488.3, THAP11, WDR93, PCGF1, ENSG00000270344, LOC105371430, STX5, CTDP1-DT, ANO6, AC104662.2, TMEM87A, ADAM11, POMT2, CYB561D2, ENSG00000272994, OGFOD2,
GTF3C2-AS2, TSPAN5, CXXC1, IP6K2, RAPGEF3, STARD5, SKAP2, SPG21, ENSG00000251279, DIXDC1, RBL1, YARS2, COPS2, ENSG00000228624, ELP3, NEMF, DDX55, NPRL2, ACTR2, SMG7, CCDC59, FAM89A, ZDHHC5, UBE2I, POC5,
ENSG00000258325, ENSG00000272104, GCHFR, ATP5PB, SDR39U1, EIF3E, SLC35A3, BCCIP, RNF187, ZWILCH, CYB5A, LRRC23, BRPF1, CKS1B, PSME3, ATM, RFC2, ACHE, ENSG00000235790, LOC105370921, FAM222A-AS1, SEPSECS, ATF4, MEF2A, ABHD10,
UBN2, ENSG00000228015, AC009163.7, CZIB, CCDC163, AC145285.6, FBXL19, NEDD8-MDP1, SDF2, PPWD1, SEPTIN7-DT, DDX23, GLS2, ATP6V1D, ENSG00000282840, ENSG00000145391, IL4I1, SP8, AC068473.2, KLHL22, CASKIN2, TMEM70, ZNF770, PCBP1-AS1, PHB2,
ZBED5, NDUFB3, UMAD1, GOT1, FBXO33, HARBI1, NDUFA11, CNOT2, VTI1A, COX10-DT, PKIG, MRS2, SRCAP, BLOC1S2, CLPTM1, ENSG00000272523, SPPL2A, AL049780.2, GSTZ1, CDCA3, ENSG00000259595, AGPAT1, MBLAC2, TRUB2, USPL1,
ENSG00000244879, MDH1, ENSG00000120709, HEXA, VEZT, EMG1-1, PCLAF, TBK1, MMACHC, FBXO16, HACD2, VARS2, CROCCP2, WNK1, LENG8-AS1, PEF1, DNAJA3, GALM, KLC4, ENSG00000271991, MRPS33, MKLN1-AS, EMG1, SAE1, USP30,
H4C4, LRP6, USP37, WDPCP, CBLL1-AS1, CFAP61, CFDP1, TIMM22, ADGRE2, U2AF2, PROX1, UBB, EIF3D, MATCAP2, SLC25A12, ERBB3, GART, ODR4, AL449423.1, BECN1, POLR1G, WEE2-AS1, RAD51AP1, PIGB, LENG8,
ENSG00000281501, RO60, NT5C3A, CGGBP1, KIAA0753, VPS41, SMG7-AS1, PRKCI, SEPTIN7, BBS2, ACTR8, ETV1, KCTD9, GTF3C6, UCHL5, DCTN5, GARS1, BAZ1B, ENSG00000239523, DOHH, THOC1, INKA2, CTDSPL2, PDK1, POLR3G,
SPCS3, ABCB9, POLR2F, ZNF557, AL157813.1, ENSG00000258457, RPS18, COPG1, CCDC97, NDC1, LINC02983, PSMD14-DT, KPTN, BOD1, FBXL19-AS1, CCDC124, ENSG00000279086, LYRM2, GORAB, ENSG00000273269, PSMD14, DHX29, RAB14, RARA, MSH2,
TNPO3, RPL4, RAPGEF6, POP7, GTF2H4, GALNT4, ZNF786, GABPB2, CRNKL1, ENSG00000256028, SHC1, NUP62, MEPCE, TUT1, GOT1-DT, CALM2, TM2D3, STAT6, ZSCAN29, SCAMP1, ATG4C, LIPT1, HARS1, MIR3913-1, EBLN3P,
TSGA10, AJUBA, LAPTM4A, POC1B-GALNT4, ZCWPW1, ENSG00000279306, MKLN1, RDM1, MSL3, AC027307.1, SETD5, ENSG00000257800, SOD2, TSLIG2, ATP5MC3, CNOT1, VPS13B, STAT5A, WTAP, NEMP1, ENSG00000263884, LLPH, MIR4795, RPP14, ABTB2,
C1orf216, INTS12, FIS1, FASTKD4, GTF3A, CENPK, TMEM182, TYK2, TP53BP1, LOC122526780, MRPL33, SRRM2, MDP1, ABCA5, ENSG00000255508, CHMP2B, TPI1P2, CBLL1, ENSG00000274760, CTDP1, ENSG00000260729, CCNI, GABPB1, SENP1, DKK1,
COQ4, ENSG00000223734, MPI, SPOP, C10orf88, EPM2AIP1, NDUFB8, COQ10B, UQCRC2, GORAB-AS1, MLH1, AC142472.1, AC112236.2, FXYD5, SZRD1, SKIC8, ZBTB40, VPS52, PPP1R13L, EIF2S1, ACRBP, ST6GAL2, RAB33B, DDA1, CFL1P1,
CACTIN, RTTN, GDAP1, HEXA-AS1, PCBP1, SNORD12C, ENSG00000205622, FAHD1, NPAT, ZNF561-AS1, NEK9, ATG13, AC073842.2, AP1G1, PROX1-AS1, COQ5, COX10, NUBP1, TRA2A, GMNN, AC118553.1, RPL41, GSTCD, KDM3A, SNX2,
KANK1, THUMPD1, ADAMTSL5, ZDHHC6, ATF5, SCARB1, GPATCH1, LRIG2-DT, TFPT, LRR1, CENPT, ITGB3BP, RPL28, MYO9B, HYCC2, VPS33A, FCMR, CZIB-DT, RPS6KB1, TPR, GANC, RAB27A, ATXN2L, WARS2, DGKH,
MIR4258, GMPR2, ENSG00000259827, ADGRL1, YEATS4, ZNF436, MRPS17, INKA1, IRAK4, RPA3, CAND1, C3orf38, USP48, PAIP2, CRY1, HMGB1, EPHA4, UROS, ENSG00000264538, PALB2, MRPL2, IFT70A, DAD1, CCT2, TRMO,
VMAC, TOLLIP, HTD2, CDC42SE1, MPHOSPH10, TRIP4, PTPRZ1, YAF2, ATAD1, CATSPERG, FBXO8, KIAA1958, RAD51, MT1X, TXNDC17, TTC32, AC090206.1, ENSG00000215440, FEM1A, TRMT11, XRCC5, MAP3K5, SCAF11, PIGBOS1, ENSG00000260641,
SNX10-AS1, CLPB, ENSG00000259132, THUMPD3-AS1, DOC2A, ZNF561, M6PR, LIAT1, HAGH, AL512604.3, AC005523.1, SSBP1, ZNF24, SNRPA1-DT, ZNFX1, VPS13B-DT, KNTC1, AFF1, TMBIM4, AGK, ARFIP1, AL033528.2, CDKN2A, NEK10, AC090607.5,
RB1CC1, CRADD, PRR11
